Organism: Homo sapiens
Source: Enrichr library Transcription Factor PPIs
Set type: proteins that physically interact with the named protein or belong to its complex

Genes (30):
CALM1, CALM2, CALM3, CCND1, CDK1, CDK2, DUSP3, EP300, EPHB2, EYA1, GCK, GSK3B, HAP1, HTT, MAFA, MAP3K10, MAPK1, MAPK14, MAPK3, MAPK9, MIXL1, NR4A1, PDX1, PITX1, RB1,
RBL1, RREB1, RUNX1T1, SMARCA4, TCF4

Gene list: NEUROD1
